cell leading edge
Mus musculus, miEAA, miRPathDB GO Cellular component mature

microRNAs (6):
- mmu-miR-5104
- mmu-miR-590-5p
- mmu-miR-126a-5p
- mmu-miR-434-3p
- mmu-miR-675-3p
- mmu-miR-27a-5p
